# negative regulation of non-canonical inflammasome complex assembly

Organism: Macaca mulatta
Source: Gene Ontology annotations
Aspect: biological process
Evidence codes: IEA electronic annotation

Any process that stops, prevents or reduces the frequency, rate or extent of non-canonical inflammasome complex assembly.

Genes annotated directly (1):
- OGT (O-linked N-acetylglucosamine (GlcNAc) transferase): involved in, IEA

Identifier: GO:0160076
Parent terms: is a negative regulation of protein-containing complex assembly; part of negative regulation of inflammasome-mediated signaling pathway
Regulates: negatively regulates non-canonical inflammasome complex assembly
